# FSH

Organism: Homo sapiens
Source: NetPath, ConsensusPathDB

Genes (9):
MAPK3, FSHR, MAP2K2, AKT2, APPL1, CGA, FSHB, FOXO1, GRK6
